Organism: Rattus norvegicus
Source: Gene Ontology annotations
Aspect: biological process
Evidence codes: IEA electronic annotation; ISO sequence orthology; ISS sequence or structural similarity

Genes annotated directly (5):
- Ascl2 (achaete-scute family bHLH transcription factor 2): involved in, IEA; ISO
- Anxa1 (annexin A1): involved in, ISS; ISO
- Socs5 (suppressor of cytokine signaling 5): involved in, ISO
- Hlx (H2.0-like homeobox): acts upstream of or within, ISO
- Bcl6 (BCL6, transcription repressor): acts upstream of or within, ISO

GO term: negative regulation of T-helper 2 cell differentiation
Any process that stops, prevents, or reduces the frequency, rate or extent of T-helper 2 cell differentiation.
Identifier: GO:0045629
Synonyms: down regulation of T-helper 2 cell differentiation; down-regulation of T-helper 2 cell differentiation; downregulation of T-helper 2 cell differentiation
Parent terms: is a negative regulation of immune effector process; is a negative regulation of type 2 immune response; is a negative regulation of T-helper cell differentiation; is a regulation of T-helper 2 cell differentiation
Regulates: negatively regulates T-helper 2 cell differentiation
